# TG(18:1(11Z)/18:4(6Z,9Z,12Z,15Z)/20:4(8Z,11Z,14Z,17Z))

Organism: Homo sapiens
Source: Harmonizome dataset HMDB Metabolites of Enzymes
Set type: metabolite
Association: protein-metabolite associations by manual literature curation
Measurement: association by literature curation

Genes (34):
APOA1 APOA4 APOA5 APOB APOC3 APOE CD36 CEL CES1 CETP CPT1A CPT1B CPT2 DGAT1 DGAT2 LIPA LIPC LIPE LIPF LIPG LPL MGLL MOGAT1 MOGAT2 MOGAT3
MTTP P4HB PLB1 PNLIP PNLIPRP1 PNLIPRP2 PNPLA3 PNPLA4 SLC27A1

Link: http://www.hmdb.ca/metabolites/HMDB49592
